# Atelosteogenesis type III

Organism: Homo sapiens
Source: Orphanet rare diseases and associated genes

A rare skeletal dysplasia characterized by short limbs dysmorphic facies and diagnostic radiographic findings.

Associated genes (1):
- FLNB (filamin B): disease-causing germline mutation(s)

Identifier: ORPHA:56305
Parent terms: is a Primary bone dysplasia with multiple joint dislocations; is a Pierre Robin syndrome associated with bone disease; is a Multiple congenital anomalies/dysmorphic syndrome-intellectual disability; is a Genetic multiple congenital anomalies/dysmorphic syndrome-intellectual disability; is a Filamin-related bone disorder
